Organism: Homo sapiens
Source: Enrichr library TISSUES Experimental 2025
Set type: genes or proteins expressed in a tissue or cell type
Resource: https://tissues.jensenlab.org/Search

Genes (1042):
NLRP8, OR10D3, VCP, PARP3, FZD10, LAMP5, KIAA2012, KRT84, PSMA6, MYH1, AHSP, KRT2, STRC, CAPZB, KRTAP22-1, CBR1, HSPA1A, MEGF11, SPSB1, PPA2, MEIOB, ERCC6L, RPS18, FGF17, CAP1,
TMPRSS12, DEFB129, GJC3, EDAR, ZNF891, TMPRSS11F, TPI1, LRRTM3, TMSB15B, OR8S1, WFDC8, GPR150, ENO1, KCNQ3, SIX2, CALN1, PKD2L1, BANF2, KRT18, ATXN3L, RPS11, SPANXN4, SLC22A25, RIMBP3B, NRN1L,
RPN2, AP1G1, TERB2, JPH3, SLC1A6, HOXA1, ST8SIA2, CD164, TOMM20L, SPEF1, PET100, HNRNPK, HNRNPA1L2, NR0B2, PDE10A, WEE2, SYT9, KRTAP24-1, SYNDIG1L, A2M, TRPM1, GABRA4, DEFB127, MT1F, AMTN,
TCP11X2, OR8D1, HBG1, RPS3, SLC6A19, HIGD1B, LKAAEAR1, LRIT2, IGDCC3, BBOX1, LMOD2, OR8K1, FLOT1, IL20RB, NKX3-2, NEXMIF, GBX2, TEX28, LCE3E, CAMK1G, ANKUB1, FBXL5, GDF10, FGA, SMTNL1,
SARAF, DACH2, LRTM1, PRSS27, CCDC47, NME2, HLA-B, ITGB3, MMP26, CPO, PIP5KL1, PLEKHD1, CNPY1, FSTL4, VWA5B1, RIPPLY1, ZNF804A, FBXL13, SLC7A10, EFCAB3, TM4SF5, OR10V1, TMEM167B, ARCN1, PRMT8,
PAQR9, PRRG3, DYNLL2, DNAJC13, MSL1, CCL3, NOX4, FAM133A, CLEC4C, RPL13A, BMPR1B, PHGR1, OR51M1, PLSCR5, VIM, SMIM15, FOXS1, PTCH2, PHEX, OVCH1, GJD2, FOXC2, MKX, KHDC1, SMC1A,
XRCC6, UQCRC1, TMEM150B, MCMDC2, PADI3, ACADVL, GSX1, LYZL1, INS-IGF2, EDDM3B, PSMD2, CIMIP2A, ODAD3, TTC17, TMPRSS9, CNTN5, HOXD13, OR10Q1, UTP11, KRT3, M1AP, SP7, INSYN2B, NACA, IGFN1,
HSP90B1, DEFA6, CRPPA, OR5V1, GPR3, USP17L20, SYT10, TPO, MACROH2A1, SMCO2, UBALD2, TTLL2, FCAR, RPS16, HESX1, OTOP3, CNTF, ACO2, CLEC2A, PRR5, HDX, LPAR4, CLCA1, AGBL1, CALHM3,
RNF19B, EMX1, GSG1L, FAM78B, BIRC7, CNBD2, GLIPR1L2, ADAM29, APOA1, LRIT3, DACT2, KRT12, FAM216B, FBL, SCAND3, SLITRK5, ACER1, MT1H, EPAS1, COL6A2, RAET1E, ACSM1, LRRC74A, TREML4, KY,
NAALADL1, OR56B4, NOP53, SELENBP1, NEU2, ABCC2, UGT3A2, MTUS2, PRR36, MRLN, CACNG5, LAP3, S100Z, DCAF8L1, HTR1A, BSPH1, DEFB115, EN1, HLA-DMA, XKRX, GRM7, ADIG, TMEM151A, BPIFB6, PPIB,
NKPD1, SCTR, CEBPZOS, CDHR4, USP17L15, DYNC1LI2, CKS2, ZNF667, DLX3, DYNLT5, PNLIP, KRT26, RASGEF1C, LILRA5, TUFM, SLC15A5, PJVK, MIER3, NLRP7, DGKQ, AIM2, TMEM17, KARS1, LYG2, NOL4,
BRINP2, YWHAZ, KLHDC8A, RLN3, HNRNPA3, FITM1, LOXHD1, UHMK1, EIF4E1B, SYT6, PRM3, RTP5, CHRNA1, OR1K1, PSG3, KRT78, NPM1, SYCE1, CACNG1, DENND1C, OR9K2, HMHB1, CABP7, IL1B, LGI3,
EXD1, OR4X2, H2AP, SCN4A, OXCT2, IL13, COX4I1, TNXB, NEUROG2, PRAME, MCIDAS, SOX8, DLX2, ENTPD8, CCT3, NPIPA5, MS4A5, IZUMO3, RMND5A, GPR152, ROPN1L, TUBA3D, GDF5, GPR137C, ANP32B,
GARIN6, VSTM1, FOLH1, WNT2, AQP11, NARS1, TMEM54, PSME2, PPP1R27, PPARG, EIF3CL, RIMS2, HSD17B11, ALLC, CORO7-PAM16, ARRDC5, IFNB1, SRRM4, USP17L10, RRBP1, SPATA12, TMPRSS11B, C1QL3, C4B, KIRREL3,
DES, SYNM, SF3B1, TRIM55, SLC9C1, ATP5F1A, PCDHB5, NTRK1, TG, EFCAB12, ZNF280B, GUCY1A2, KRT16, SLAMF9, COPB2, GOT1L1, ACCSL, GPR88, WNT8A, PIWIL3, PEBP4, CSH2, CELSR3, TGM5, MYPN,
TMEM132C, SOFU1, MAP4K1, HNRNPA2B1, ASMT, FGG, NPS, TCF23, FAM151B, RPN1, RPS2, LRG1, TPH2, DEFB118, OR6P1, HS3ST5, ANAPC16, WDR83OS, KRTAP8-1, COL6A3, HNRNPM, KIF6, BPIFB2, ADAD1, PDLIM7,
FNDC11, GARIN4, SLC35F3, SNRNP35, RPS9, BEND4, LRRC73, ZFP91, DEFB121, ABHD2, FNDC8, OR4N4, CIMAP1B, IP6K3, KRT33B, LGALS4, SCN1A, GPIHBP1, BTG1, DISP3, TMEM233, LEKR1, ZFP36L2, NONO, ABRA,
ARHGAP40, S100G, MYF6, TAGLN2, SERP1, SH2D1B, MRAP, HBA2, ADAD2, LCNL1, OR6K3, LYPD2, SMN2, MYO1H, SNX31, ABCG4, ANPEP, SPRY3, TMEM35B, MCAM, GPR173, DMRTA1, GRXCR1, PLEKHA2, LYPD1,
RIMBP3C, CCDC172, RPS19, IFNE, CNTNAP3B, ADGRD2, MRGPRD, NAGS, SOWAHA, UBE2QL1, DBNL, CALML6, SULT1E1, ARMH1, SLC22A24, TNS1, FREM2, CDH8, FMO1, OR1Q1, PCDHB4, METTL21C, CD300LD, DCC, ETS1,
ZNF214, KRT85, TRPV4, SPTBN1, PLSCR2, TRIM58, SLC4A9, VWC2, LRRC43, PLD5, TMPRSS11D, ANKRD33B, CRH, PFN4, C1QTNF12, SPX, TMEM74B, SH2D5, CLPSL2, GABRB1, SYNGR4, PRSS37, KRTAP3-3, SSMEM1, GPR22,
NEUROD4, RTP2, SLC6A15, GLIS1, TAAR1, ZCWPW2, KCNS2, OTOL1, BEST3, TDRD12, SPIC, GRIN2D, TSC22D3, SYCE3, TOGARAM2, FXYD4, GRM3, MAZ, S100A5, KCNA10, PAX4, SEMA6C, LRRC3B, AOC2, CCKAR,
MS4A1, KANK4, ATP1B1, ASTL, SHISA6, DENND2C, RPAIN, PLPP2, IGSF22, TLX3, HSPA5, COL20A1, IFITM5, PXDNL, NUP210L, PSG6, TAS1R1, NUMA1, JOSD2, HSPA1B, PPA1, GPR12, AGTR2, RPS5, DRD4,
NT5DC4, ATP13A2, LRRC38, FFAR2, CCDC160, BEX3, FRMPD2, OR2K2, DLGAP2, SLC47A1, RESP18, OPRD1, NKG7, SAMD15, KEL, C8B, AQP10, RIIAD1, NOBOX, PTAFR, TPM2, TSNAXIP1, LDAF1, MCHR1, CABP5,
ZNF683, ZAR1L, OPTC, ASAH2B, MPO, KCNJ6, CSRNP3, UBQLNL, C1QL2, DCSTAMP, CIB3, KRT6C, EIF4A1, MAGEB10, WNT7B, USH1G, SLITRK2, FBXW12, AARS1, ANKRD20A1, BNIPL, HOXC5, PPIAL4A, KCTD8, LENEP,
UBE2U, PRSS55, CAPZA3, SLC6A5, SLC52A1, DEFB135, PFN1, GPR139, KRT81, THSD7B, TDRD1, MAGEB1, HBZ, EFCAB10, RIMBP3, MC4R, CCDC182, RGS7, OR2D3, POPDC3, SPMIP8, EDA, OR2T10, MINAR2, CD300LG,
RSPH10B, ZNF280A, UQCRFS1, PDE11A, CLXN, KRT27, KRT77, PLG, TBX18, TENM1, IZUMO2, SAMHD1, CCIN, PRR30, KCNN2, SEC23A, OR2M4, GJD4, HSP90AB1, VRTN, NPC1L1, KHDC3L, OR4K15, COX8C, PGLYRP4,
GCSAML, VSTM2L, TP53AIP1, MPRIP, WNT3A, RSPO4, CAVIN1, CANX, CDC20B, ADAM30, SORBS1, GSR, FAM151A, MPEG1, GALNT5, CT83, SIGLECL1, TENM2, SLC45A1, RPL5, HES3, GAD1, USP17L18, GPR83, FSCB,
UPP1, SPDYE3, FAM9B, ASIC2, PRR7, DAZAP2, PGC, PKP1, ANGPTL4, IL20, HROB, SERPINB5, KCNIP1, LTB, MAGEB16, ST13, RPL10A, DRD2, ATP1B4, SLC35F4, PLEKHG4B, DRC7, RPL7L1, MSH4, AFM,
RAN, ARL6IP1, DNM2, NPIPA2, OR4C16, IRX6, VWA3A, ZMYND10, KRT86, GPR21, DSTN, KBTBD12, LHX2, SSX2, KMT2E, NDUFC1, FFAR3, EFHB, CHST8, MSANTD1, PSPC1, TARM1, CA9, LPAR3, COL6A6,
PPP1R10, USP17L21, ZNF365, ADAMTSL2, H1-6, FAM221B, SPINK13, ADGRG3, TKT, CNGB1, LYZL2, LRRC4B, RAB41, PXT1, QRFP, CLTC, DNAAF3, SPINK6, CLVS1, GDF15, IL36B, CCDC15, WNT16, UMAD1, MRFAP1,
MEIG1, LINGO4, ZFR2, DCAF5, CHIA, MGAT5B, IMMP1L, TMEM52B, CLEC4A, KRTAP23-1, P2RX6, GRM5, GAST, NDUFA9, TRIM31, ABCC12, FCGBP, OR10Z1, PLAAT1, RBL2, KRT36, AADACL4, PRSS53, RPS7, ZNF648,
APOL5, PTH2R, PLET1, TSACC, PDZK1, CREG1, F7, KRT19, MCCD1, DBX1, H4C7, CXCL5, CDH17, OR4K1, UQCRC2, ZNF488, HSPA9, HLA-DOB, EIF4A2, BMP2, OR4C3, ZNF497, SPDYC, RAPSN, CCR1,
FCRLA, TMEM121B, OR52E2, TMEM207, MYO1A, VIT, PPIL6, SLC35G1, NR1H4, CD9, OAZ1, ANKRD34B, GUCA1B, KCNE5, CES5A, GFRAL, AJAP1, HCRT, LRRC72, DRAXIN, AGRP, CYP3A5, WRAP73, P2RY10, TMEM45A,
GNA13, MARCHF10, BPIFB3, GDI2, P2RX2, AGRN, MAP3K19, CFAP157, RPSA, CD19, DPPA2, CD300E, UBL4B, ECHS1, CTSE, MDH2, RASL10A, ALDOB, ANGPTL3, AKAIN1, PAX9, KRTAP21-3, VPS35, ECH1, RTL4,
SIM2, SLX1B, DLX4, KRT37, B4GALNT2, UPK1A, PCLAF, SLC22A11, KLF5, ZFAND6, AIRE, SULT1A4, SPANXB1, TMEM244, KRT13, PRDX1, PCDHB13, APOA5, B3GNT8, FAM120AOS, ARRDC4, HHIPL2, DRD1, GPR45, PSG9,
TRAP1, FOXD3, FAM131C, MAGEA11, NUDC, SLCO1B1, CD1B, ECT2L, RETNLB, KIAA0319, CNTN6, LRRC3, FXYD5, SMCO3, VCL, NXPH1, SYCP2L, C1QTNF4, NGEF, NHLH1, ABCA12, PSMB11, SLC10A4, CHP2, DHX58,
SERBP1, GUCA1C, CHRNA4, DNAAF6, IQSEC3, CAMKV, SLC52A2, OR52N1, ATP8B3, OR4C15, ERP29, TRIML2, MUC6, NLRP6, FABP6, CDH9, PPEF2, SCGB2B2, APOBR, PLA2G3, IL2RB, ZFHX2, XKR6, SLCO1A2, SRRM3,
LTF, HSPD1, TH, RHBDL2, RNASEK, CECR2, ALOXE3, HDGFL2, RIPPLY2, LGSN, RPL6, CKB, CORO1A, HMGB1, TMEM74, CACNA1F, DDX17, HMX2, RTN4RL1, TTC16, CST9, DKK1, TNFSF18, TRAM1L1, ASAH2,
CACNG7, SDR16C5, PPP1CA, TAF1L, CD33, TMEM252, CDCA3, OTP, HTR1E, H1-3, FSIP1, PDXDC1, QARS1, HIF1A, FOXN4, OR51G1, LCT, FBN3, LCE3D, GARIN1B, P4HB, OR10S1, OTUD6A, PLEKHS1, TMEM225,
NLRP9, RPL7, KERA, KLHL31, TM4SF4, EIF2S3B, TBX22, MYH8, JPH4, KRT75, ATN1, SELENOV, CLIC1, AMDHD1, XRN2, STAC2, TMC2, DAPL1, CYLC1, PIH1D2, GLT6D1, LRFN2, GPR31, MCF2L2, CFAP299,
TMEM190, TEX14, BAAT, PLPPR5, PHACTR3, UTS2B, OR8U3, KDM4E, KASH5, KCNG2, DUSP19, OR6B1, MPPED2, AMZ1, NPIPA9, NKAIN2, COLEC10, AQP9, TSSK6, CCL24, MRGPRE, DCST1, RPL19, SAXO5, XKR3,
TRIM60, LRRC53, NPVF, CLDN2, OR10X1, CALCR, SUPT6H, KRT28, ZP2, CDH18, ACOT6, ABCG8, CALHM6, TBX20, KLRG2, CFAP47, EEF2

Gene list: INTESTINE
